# spermatogenic failure 18

Organism: Homo sapiens
Source: GenCC gene-disease validity submissions

Genes (1):
- DNAH1 (dynein axonemal heavy chain 1): definitive (autosomal recessive, ClinGen) PMID:11371505 PMID:24360805; strong (autosomal recessive, Labcorp Genetics (formerly Invitae)) PMID:11371505 PMID:27573432; strong (autosomal recessive, PanelApp Australia) PMID:11371505 PMID:24360805

Identifier: MONDO:0054615
